ribosome
Homo sapiens, Harmonizome dataset GeneRIF Biological Term Annotations

An intracellular organelle, about 200 A in diameter, consisting of RNA and protein. It is the site of protein biosynthesis resulting from translation of messenger RNA (mRNA). It consists of two subunits, one large and one small, each containing only protein and RNA. Both the ribosome and its subunits are characterized by their sedimentation coefficients, expressed in Svedberg units (symbol: S). Hence, the prokaryotic ribosome (70S) comprises a large (50S) subunit and a small (30S) subunit, while the eukaryotic ribosome (80S) comprises a large (60S) subunit and a small (40S) subunit. Two sites on the ribosomal large subunit are involved in translation, namely the aminoacyl site (A site) and peptidyl site (P site). Ribosomes from prokaryotes, eukaryotes, mitochondria, and chloroplasts have characteristically distinct ribosomal proteins. (Gene Ontology, GO_0005840)

Set type: biological term
Association: gene-biological term associations from literature-supported statements describing functions of genes
Measurement: association by literature curation

Genes (151):
ACTB, AGTR1, AKT1, ANAPC5, BAG1, BCL2, BCL2L11, BIRC3, BMS1, BYSL, CDKN1B, CDKN2A, CFTR, CSDE1, CSF2, CSK, DDX21, DDX3X, DHX33, DHX35, DICER1, DKC1, DMD, DNAJC2, EBNA1BP2,
EIF1AX, EIF2S1, EIF3A, EIF3C, EIF3D, EIF3E, EIF4G1, EIF4G2, EIF5A, EIF5B, EIF6, EMG1, ESR1, ESR2, ETF1, FFAR1, FFAR3, FGF1, FGF2, FKBP3, FTH1, FTSJ3, GJA1, GJB2, GNL3,
GUCY1B2, GZMH, H6PD, HDGF, HNRNPA1, HNRNPDL, HNRNPK, HNRNPL, HSP90AA1, IL3, ILF2, INSR, ISG20L2, JUN, KIF5B, LEF1, LETM1, LMNB1, LUZP6, LYAR, MALSU1, MAP3K5, MDM2, METTL17, MIR122,
MPV17L2, MRPL23, MRTO4, MTG1, MTG2, MTOR, MTPN, MTR, MTRFR, MXD1, MYC, NAA16, NAA20, NAA25, NFKB2, NIP7, NKRF, NOL11, NPM1, NUCLEOLIN, NVL, OXA1L, PABPC1, PARP1, PCBP1,
PDCD4, PELP1, PES1, PIH1D1, PPIB, PTBP1, PTCD3, R3HCC1, RACK1, RIOX1, RIOX2, RMND1, RPA2, RPF2, RPL11, RPL39L, RPL5, RPL7, RPS10, RPS19, RPS3, RPS8, RPS9, RRBP1, RUNX1,
SBDS, SEC61A1, SENP3, SF3B2, SF3B4, SHMT1, SIRT7, SPECC1, SRC, SREBF1, SRSF3, SSB, TCOF1, TDP2, TEK, TERC, TEX10, TGFB1, TP53, TPH2, TRAF1, UPF1, UPF2, VEGFA, WDR18,
XIAP
